nuclear polyadenylation-dependent snoRNA catabolic process
Rattus norvegicus, Gene Ontology annotations

The chemical reactions and pathways occurring in the nucleus and resulting in the breakdown of a small nucleolar RNA (snoRNA) molecule, initiated by the enzymatic addition of a sequence of adenylyl residues (polyadenylation) at the 3' end the target snoRNA.

Identifier: GO:0071036
Parent terms: is a sno(s)RNA catabolic process; is a nuclear RNA surveillance
Aspect: biological process
Evidence codes: IBA biological aspect of ancestor

Genes annotated directly (2):
- Exosc10 (exosome component 10): involved in, IBA
- Zcchc7 (zinc finger CCHC-type containing 7): involved in, IBA
